Organism: Homo sapiens
Source: Human Phenotype Ontology gene annotations

Genes with this phenotype in their diseases (2):
- APC (APC regulator of Wnt signaling pathway): gastric adenocarcinoma and proximal polyposis of the stomach (OMIM:619182, 32/32)
- AXIN2 (axin 2): oligodontia-cancer predisposition syndrome (OMIM:608615, 1/5)

Phenotype: Fundic gland polyposis
Multiple polyps in the acid-secreting mucosa of the gastric body and fundus. Fundic gland polyps (FGP) are usually 1 to 5 mm in size, though larger polyps have been found. FGPs are typically sessile, shiny, translucent, pale to pinkish in color (resembling the surrounding mucosa), and often exhibit tiny surface blood vessels. These polyps have characteristically been observed to chunk off or detach entirely at the base when removed with cold forceps, in contrast to other types of gastric polyps.
Identifier: HP:0033769
Synonyms: Fundic gland polyps; Gastric polyposis; Proximal polyposis of the stomach
Parent terms: is a Neoplasm of the stomach
